Gene list: cplx2l
Species: Danio rerio
Database: FishEnrichr library GO Biological Process 2018
Set type: genes annotated to a Gene Ontology biological process

Genes (16):
psmc5, ngfa, rims2b, cel.1, LOC563082, nlgn4xa, rims2a, si:ch211-251b21, stx1b, nlgn4xb, si:dkey-183j2, ngfb, si:ch211-276c2, btbd9, cplx3a, cplx3b
